Organism: Rattus norvegicus
Source: Rat Genome Database disease ontology annotations
Evidence codes: ISO sequence orthology

Genes annotated directly (1):
- Actg2 (actin gamma 2, smooth muscle): ISO from OMIM; ISO from ClinVar PMID:11474115

Disease: Megacystis-Microcolon-Intestinal Hypoperistalsis Syndrome 5
A form of visceral myopathy characterized by significant inter- and intrafamilial variability, with the most severely affected patients exhibiting prenatal bladder enlargement, intestinal malrotation, neonatal functional gastrointestinal obstruction, and chronic dependence on total parenteral nutrition (TPN) and urinary catheterization. Caused by heterozygous mutation in the ACTG2 gene on chromosome 2p13. (OMIM)
Identifier: DOID:9000803
Synonyms: MMIHS5
Parent terms: is a megacystis-microcolon-intestinal hypoperistalsis syndrome
